Organism: Arabidopsis thaliana
Source: Gene Ontology annotations
Aspect: biological process
Evidence codes: IBA biological aspect of ancestor

Genes annotated directly (1):
- AT1G61000: involved in, IBA

Further genes annotated to more specific terms (23):
AT1G09200, AT1G13370, AT1G75600, AT1G78790, AT3G27360, AT4G37210, AT4G40030, AT4G40040, AT5G02520, AT5G10390, AT5G10400, AT5G10710, AT5G10980, AT5G12910, AT5G65360, CENP-C, EMB1674, GIP1, GIP2, HTR11, HTR12, MGH3, MIS12

GO term: kinetochore organization
A process that is carried out at the cellular level which results in the assembly, arrangement of constituent parts, or disassembly of the kinetochore, a multisubunit complex that is located at the centromeric region of DNA and provides an attachment point for the spindle microtubules.
Identifier: GO:0051383
Synonyms: kinetochore organisation
Parent terms: is a chromosome organization
Child terms with annotated genes: kinetochore assembly (23)
